Gene list: Sinonasal undifferentiated carcinoma
Species: Homo sapiens
Database: Enrichr library Rare Diseases GeneRIF Gene Lists
Set type: genes associated with a disease
Resource: https://www.ncbi.nlm.nih.gov/gene/about-generif

Genes (10):
- CALB2 (calbindin 2)
- CDX2 (caudal type homeobox 2)
- EGFR (epidermal growth factor receptor)
- ERBB2 (erb-b2 receptor tyrosine kinase 2)
- FGFR1 (fibroblast growth factor receptor 1)
- IDH2 (isocitrate dehydrogenase (NADP(+)) 2)
- KIT (KIT proto-oncogene, receptor tyrosine kinase)
- NUTM1 (NUT midline carcinoma family member 1)
- SMARCB1 (SWI/SNF related BAF chromatin remodeling complex subunit B1)
- SOX2 (SRY-box transcription factor 2)
